# periaqueductal gray substance, ventral portion

Organism: Homo sapiens
Source: Harmonizome dataset Allen Brain Atlas Prenatal Human Brain Tissue Gene Expression Profiles
Set type: tissue
Association: gene-tissue associations by differential expression of gene across tissues
Measurement: gene expression by microarray

High expression (1637):
PDK2, NPBWR2, PFKFB4, MMRN2, LYRM2, KCTD19, USP24, OR4A15, MDP1, TAL1, DMRTC1, MRPS33, UTP14C, HECW2, GCM1, SDHAF4, RAC3, CLCN5, NDUFAF4, TMEM41B, EMC1, HRH4, COX7C, SAR1A, GATB,
SLC24A2, MRPS17, RASA1, LINC00474, BPIFB2, LINC00847, TFAP2E, DEFB129, FIGLA, NLRP9, NDUFS5, PIGK, NBPF22P, ADGRF2P, MED7, PADI4, RALGAPB, TNIP3, TTTY21, LOC729680, KRT28, GPR173, IFNL3, TOMM7, TBX5,
COL10A1, SMR3A, TOMM5, VAPA, LOC554207, EFR3A, LYPD4, ZNF669, PNLIPRP2, APOBEC3A, SLC6A4, PLEKHG7, ADAMDEC1, SPATA46, FCAMR, KRTAP1-4, DEMA1, ZNF876P, HCP5B, NXNL1, DENND11, KMT2D, OR8B2, TBXT, NPHS2,
CCL20, TP73, IL36G, FAM8A1, KRTAP5-AS1, OR51G2, AGXT, PRSS21, MRPS18C, CCDC6, HCG27, SLC25A36, BNIP3, PRR21, FLJ13224, SLC6A2, CCDC196, LZTS3, PIP, RANBP6, LOC100288560, NFIC, RASD2, RTN4RL2, PROK1,
PRTN3, GPSM3, CACNA1B, UQCRHL, YDJC, ZBTB20-AS1, UBD, ELMOD2, SYNE3, MUC6, MCEE, ANKRD20A11P, ENPP4, CASD1, ADIPOQ, NAPG, ATP5ME, SPATA31J1, OR6B3, OGT, NDUFB3, LINC03124, OR4C15, GCH1, LOC100289143,
HINT1, CIMIP7, SLIRP, FLJ20712, TBC1D28, GPLD1, TEDAR, SLC18A2, TMEM126B, NDUFA1, RRH, OR2T12, VTN, XAGE2, PCDHGB5, SNTN, TMEM161B, ZNF222, LY6G6E, CLDN9, PLA2G15, PRDX3, UBE2N, HNF1A-AS1, SYNM,
ASB15, LOC100286946, UQCRH, SERPINA4, PLA2G4A, EPM2A, ZNF613, UQCRBP1, PRDM7, BPIFA1, PSMB11, LOC100130071, C11orf42, LOC729973, A2ML1, MT1F, NDUFS5P7, BCAR4, LOC100130856, MYOG, PSMD12, PCDHB1, GPR82, TM9SF3, EN1,
CCDC158, TPH2, EN2, KCNH4, SBDSP1, NDUFS4, TYW5, CYP2F1, ATP5F1EP2, UQCRB, AOC1, TBATA, SHISA7, RNF167, YIPF6, RBSN, SLC35G5, MTREX, LCA5L, RORC, LSM3, CIROZ, FLVCR1, KDSR, HSPH1,
OR6V1, LINC02897, OR7D2, CEACAM7, ART4, LBX2-AS1, LOC646626, USP53, GCHFR, LOC100130264, POLR1F, FAM215A, MEFV, COX17, CNPY1, LHFPL7, UMOD, C8orf74, MAGEB1, MGAT5, NCR3, LINC00515, HMGCS2, LOC284009, ADGRE3,
DUSP21, AUNIP, OR6W1P, KRT14, SMCR8, LENEP, WNT9B, SRD5A2, COXFA4, KAAG1, IRGM, LYSMD3, FBXL16, KCNV2, COX6A2, SHISA3, ABHD10, CCL21, HSPA9, PGM3, KIAA1143, MYADM, CFAP141, SRP19, GGT3P,
DDX1, COX7A2, LINC02914, TMEM126A, METAP2, IAPP, PRB4, DDC, AMOT, MYPN, TM9SF2, RNF6, FAM223A, LOC440084, MUC16, EIF5AL1, UGGT1, C10orf71, DLAT, TNMD, VPS41, GHSR, SLCO1A2, KRT27, PLA2G1B,
SLC18A1, DUOX1, GRB7, NLRP5, ARL6, ANAPC10, ZFAND1, QRFP, SERPINA6, GOLGA5, PPBPP1, SETDB2, LINC00954, LOC113230, KLK3, SIGLEC9, TNFRSF13C, HAMP, LOC388248, NDUFA5, DLD, COPS4, IL17A, ATP5MK, SERPINF2,
C1orf141, BMP10, PTS, GZMM, SCGB2A1, IL18R1, SMIM1, UPB1, NOP10, LTBR, COX7B, PFKFB2, LOC732272, MUC3A, LCE3E, LOC100129434, LYPD5, ENY2, H1-7, KRTAP5-2, MRPL47, TMEM114, ZNF705D, FBXL13, SHISA6,
LOC646890, GATA3, MYRF, SLC4A10, GPR142, PASD1, LOH12CR2, SCFD1, XKR6, OR10G2, C11orf16, TNXB, HCFC2, USP43, B3GNT6, TSLP, CR2, F9, CHRNB1, CCDC198, MRPL1, PRAMEF7, ATP4B, SEMG2, SPATA45,
ASB4, BLOC1S2, SLC22A16, SEM1, PADI2, LGALS16, CHRM4, RUSC1-AS1, C6orf52, GFI1B, MOB4, MYSM1, ZNF267, OR52A1, VSTM1, OR8B3, CISD1, SCGB1D4, FAM74A4, RPAP3, TMEM170B, RAD51AP2, PSMA3, KRT24, DRICH1,
ADCY7, TDRD6, CREBL2, SEMA3D, CBLC, MAP9, UGT3A1, GRPR, SYNGR4, MGC16025, JADE3, MRGPRX1, RNF5P1, WDTC1, NKAPL, OR10A5, EMC2, ADM5, PPM1E, KLC2, DNAJC19, TMBIM4, EHF, CHAT, TAX1BP1,
DUSP15, WDR75, CCDC25, TH, DCAF17, CDK18, KLRF1, OR2T6, LRCH4, UPK2, SLC6A3, TAS2R20, CHRNB3, PBLD, GLIS2, C8A, CERT1, ERN2, PITX2, ZNF630, CACYBP, TCL1A, COL5A2, LLPH, SLC14A2,
TTBK2, CPEB2, ATP5F1E, UBXN8, VPS13A, LPO, FBXL14, HSPE1P7, ACBD3, RAPSN, ZNF627, LINC01559, SLC5A2, PRMT9, VN1R64P, CCL15, SYPL2, AZGP1, CDS2, RELCH, NCAM2, IL17RE, PPBPP2, HBD, LMOD1,
LRRC10B, SPAG6, ANHX, ACOT6, KCNJ16, IGFN1, TXNDC17, FLJ36848, CAPS2, CCDC110, ADH1C, ALPP, LARP1B, OR5B17, DCAF12L2, VAMP2, SVIP, DNAJC21, LOC220077, WDR7, CABP5, REG1B, SERPINB2, RWDD1, GALNT6,
FANCL, CIMAP3, COA4, CCHCR1, P2RY2, FBXO3, CHIA, MAK, MOBP, DUOX2, TFAP2B, KRTAP10-12, IRX1, DLX3, LOC100132977, IGIP, CFAP70, LOC100129852, ZNF649, PRSS54, RNASE13, IL1RAP, FOXL1, CLEC4M, ZNF812P,
IFTAP, OR2C1, TATDN3, CADPS, NCR1, ACACB, DEFB123, STEAP2, ALOX12P2, RABGGTB, SLC19A3, PPBP, TINAG, SRY, REXO1, PDSS1, SPACA1, ESM1, DOK2, LINC02913, MCHR2-AS1, OR5L2, ZNF777, SPAG17, DNAAF6,
RTL3, CABS1, SLC5A5, PIGB, SLC47A2, VWA7, NOVA1, CSE1L, OSTM1, OR6M1, KY, TAF9B, CATSPERE, WDR49, SLC52A1, ALKBH7, WDR37, STAB2, URAD, ZBTB26, RNF2, CRYBA2, RBMY1A3P, CIMIP1, GEMIN6,
LRRC30, SOHLH2, PTGER2, OR1E1, MRPL30, TEX44, TPTE2P1, HOATZ, LOC100130691, POLR1HASP, GCLC, VN1R5, DNAI7, POM121L12, NUMBL, PIRT, GKAP1, GTF2F2, DYNC2LI1, OR8U9, FAM157A, SPACA6, GFRAL, ALG6, TMEM119,
CD3E, DNAAF3, MKKS, TSPAN10, CAPS, TIGD4, ZFAND4, SLC22A31, LYZL1, ACSM6, COX7B2, ZNF707, JAK3, RWDD2B, TARM1, CYP4Z2P, KRTAP10-6, KRTAP4-11, SPATA18, ELOVL7, C22orf15, ALOXE3, GRIA4, CIMIP2B, ERCC8,
RNF141, PRIMA1, OR10A2, FADS6, OR4D2, SPN, ANKRD9, PLA2G12B, ZNF687, NBEA, CFAP107, CRNDE, UQCR11, SERINC4, PON3, ZFP42, LINC01278, SERF1B, TRPC5OS, DARS2, MRPL50, FOXA1, IL1RAPL2, AGPAT5, RNASE2,
GPAT3, ATP7B, OR52N4, PSG9, RRP15, ZFP2, INSIG2, DNAI4, PAGE5, OR8U1, CCDC146, ZNHIT3, HSD17B6, ZBP1, TRIM74, LMBRD1, RPE65, MB, IFIT5, DBH, STRC, FAM133A, TMEM170A, PLA2G10, LINC00158,
CFAP144, OR8D1, LOC100289060, RHPN1, OR2W5, GOLGA6C, SLC7A14, SLC17A8, LOC100129455, LMBR1, BAG2, GMCL2, DYNLRB2, BIRC3, LY6G6C, IMPACT, HTR1B, CAPSL, SNX13, IQCF3, SNX25, KRTAP10-10, ZNF385A, MBD3L3, CABCOCO1,
SLC17A3, TRIM55, THBD, IL25, TBX6, CCL16, DPH3P1, LMO7DN, COX6A1, OR2A2, REG3G, P2RX6P, RGS1, GADD45GIP1, STPG1, CD79A, GPR32, OR4A47, WDR38, MLF1, OR2M1P, TMEM14EP, PRDM11, SLC10A1, ANKRD33,
GGNBP2, TM4SF4, MINK1, TAF9, PSMA6, DNAJC25, ATP5F1C, KIZ, TBC1D19, STRN3, PIH1D2, ATP6V1D, ANKRD20A8P, SERF1A, LRTM3, NRN1L, DNAI3, NPW, IL5RA, ZNF705A, HMX2, LRRK2, RPGR, MOGAT1, KCNMB1,
PMCH, MAG, KRT74, FAM89A, SNX14, CCDC170, NR1H4, DNAJB11, CFAP58, TBCA, HIBADH, HSPE1, CUL5, GLRA3, CCT6B, XCR1, FAM81B, ERO1A, DSCR8, MRPL46, DEFB115, LOC100289350, SCN11A, TTPA, C10orf53,
C5orf46, CHGB, TTTY13, MFSD6L, SERPINI1, MDH1, ASB12, RDH14, CAPZA2, MORN5, SF3B4, CD8B, SLC41A2, LOC642131, NDUFA6, NDUFS5P2, GABRQ, SERPINA3, NKX2-3, KIAA1614, OR5AP2, HTR3C, MSLN, CLRN3, IRX2,
SLC25A47, CDKN2A, LOC400553, NEU3, OR1C1, ESF1, NRCAM, SMAD7, ALPG, UQCRQ, DBI, LINC01126, PAGE2, GPR50, VSIR, MMP7, PLAC1, OR8H3, AGR3, FHL5, ZNF483, USH2A, GAB4, RASSF3, CDK5R2,
FAM74A1, OR6Y1, TFF3, ANKRD40CL, COX16, ALDH3A1, IGSF23, WFS1, SLC10A3, FLT3, ORC4, DYNC2H1, F8, SPOCK3, PLAAT2, KCNN4, EBF3, BET1, ACP7, TTC22, FOXI3, RARA, GABRE, RBX1, CIMAP1D,
WDR81, USP34, PPL, COG6, CSRP1, HOXC4, SPATA32, ZNF252P, CDKN1A, SPATA19, FCER1G, LINC00687, MSLNL, SGIP1, CFAP299, CRNN, COL27A1, KRTAP10-2, FASTKD2, TMEM50B, POLR2A, PI16, TOGARAM2, CFAP418, PDE6G,
GLUD2, FYCO1, PMCHL2, PHYHIPL, IFT80, PTPRC, NUFIP2, CCDC160, ULBP1, LGALS13, KRT81, ZFYVE16, MAFG-AS1, LRRC75A, TDRD10, MARCHF10, ZNF597, ZNF177, OR2AE1, SCGB2A2, RTL4, DNAH9, INSC, MLNR, PLS1,
CDC37L1, CYP26C1, TIMM8B, C16orf96, HSPA4L, MAJIN, CAPZA1, LCE2C, ALOX15B, IL4, PHOX2B, HSH2D, PLAC4, HTR7P1, HDDC2, TNFRSF9, DYNLT1, ZNF10, SOD1, SPACA5, GNA15, RXFP3, TRPV3, NSF, ANKRD22,
ANKRD20A13P, RNLS, CCL18, SPI1, TTC29, NOP56P2, IFNL1, FUT6, IP6K3, ANKRD20A9P, POMP, LINC00977, CNBD1, PSORS1C2, FZD1, MPP2, CSN1S1, SMIM30, DKK4, ALOX15, NHLRC2, OR52H1, VCY, NPC1, FBXL4,
CYRIB, PCDHGB3, HSP90AA1, RASSF5, CCDC187, AMHR2, RIDA, KLRC2, PSMC6, LOC401131, MAN2A1, ZNF329, SCOC, RNF207, NDUFB1, PTEN, CLPSL2, SS18, MLPH, PPP1R42, OR52K2, EVC, KCNJ15, RAB6C, OR10H4,
XYLT1, USP44, PPP2R5A, CPA5, CST5, LOC441528, GTPBP10, ZNF295-AS1, PHF3, SOS2, GHITM, WASH7P, ATP13A5, DNAJB14, DBX1, OR52W1, GCC2, OR2M7, SLC25A45, NDUFB2, PDILT, DEXI, GZF1, MDS2, CHMP5,
C1orf185, ETFRF1, SMARCA1, GZMA, PSPH, TMEM106B, CD99P1, ENKUR, FDCSP, STAG3L1, KRTAP19-8, ROPN1L, JKAMP, LOC649305, ARSJ, GRAMD2B, CIMIP6, LGR5, ADCYAP1, RPL31P11, HAO1, KRTAP12-3, CCR5, CSAG3, ESRP2,
LINC00839, NOS3, TTTY15, HYCC2, LOC442293, KLHDC7B, MGC34800, CYP3A43, ZNF391, KRT13, TMEM72, XIRP2, SPNS3, SHOX, GABRR1, GK, UTS2, MRPL40, GFM2, OR10J5, DEFB4A, TXN, RASL12, SYP, LOC100131785,
CYP11B1, TCL6, RIPK2, ACTR6, CCR9, EMB, FAM163A, LOC100128164, HOXA6, UBE2T, OIP5-AS1, AIRE, KLHDC10, C4BPB, GCSH, CATSPERD, EIF4E, KRTAP2-1, CIMIP2C, CAMTA1, RABL3, TAS2R40, HACD3, FLJ40288, TMEM143,
SMIM14, ATP5PO, SELENOT, ATG3, OR6K2, TMEM198B, APOL1, TMEM174, RUNX1-IT1, MAGEB2, PHOSPHO1, TGM7, HOGA1, TAC1, ACYP2, ATPSCKMT, NT5DC1, POU4F2, SCHIP1, OPA1, PRR5, MRGPRD, DCDC1, ZBTB8OSP1, ALKAL1,
KTN1, RNASE2CP, FAIM, DNTTIP2, OR3A3, CRYBB3, KRT222, TSPAN8, MYH14, STX17-AS1, TMTC1, PMS1, OR52L1, MRPL35, RTN4, TSLIG1, ADRB1, CCDC163, SPAG1, BARHL1, DOK7, KCTD9P6, LIN52, SLC11A1, CT45A1,
RBPJL, CALML4, DUX4L15, GNAT1, CALCR, RANBP3L, FBXL19, MRAP, IRAK2, ARL1, HMHB1, ZNF594, DYNLT5, OR5F1, HIVEP3, RAP1B, OGFR, CFAP73, TLE6, ZNF415, TRPC3, CD7, SLC6A17, SSTR3, MMP10,
BLM, FGF2, SLC17A4, LHB, DDX50, CDH18, GFRA3, ENPP7, LINC00310, TP53INP2, OLFM3, POTEA, FBXO43, LOC729173, MBOAT4, RAB18, TEKT1, POC1B, ASMT, CDC50A, ANO5, SEMG1, DRD2, DNAJC12, MINAR1,
SCGB3A2, TRADD, STEAP4, GLP2R, ZFPM2, COL7A1, PDZD8, CCDC15, IRF8, FLJ22184, TMEM105, RGPD4-DT, KLF14, RABEP1, IFT57, CEBPB, MGAT4A, ADAM29, SERPINB7, MADCAM1, SNX16, OR10R2, ANKRD20A3P, SMCR5, OR2L13,
ZMYM2, ABCD2, MESTIT1, IFNL2, ZNF599, KRTAP20-1, GABARAPL3, IRX3, ATP8A1, MATR3, H4C3, SYDE1, SPHK2, SLC16A14, SIGMAR1, CYP4F12, HAP1, FHIP1A, CD300LB, STK39, OR6N2, TMEM151A, RPA3, RPS6KA6, CCDC126,
IRX4, GLUD1, POU4F1, ACSF2, LRRC34, CLDN12, CADPS2, ARMC3, MRPS28, PRAP1, GPR78, PPIG, LOC728819, TCEAL9, LCE2A, TMEM191B, ACR, ARHGEF33, KRT4, LOC100130815, TLX1NB, DNALI1, NLRP4, UBE3A, CAPN11,
FAM167A-AS1, CRISPLD1, GPRC5D, PRSS58, PLA2G2A, CLTC, IMMP1L, CASS4, ARHGAP24, SLITRK6, LRRC41, UGT8, LINC00467, AMTN, SUB1, GABRR3, UQCC5, CELA2B, TMTC3, CHRM5, DPH3, SEC24A, CTRC, CREB3L3, RNPC3,
LGALS14, MKX, TRPV2, ZNF324B, SPINDOC, SPA17, AFG1L, RTL9, MT1B, EVPL, SRBD1, DEFB103B, KRR1, IRAK3, METTL18, MS4A6E, DRC7, IQSEC1, CTXN2, CD101, ADAM20, NPFF, CALCRL, CTSL, CCDC68,
CCNDBP1, CFAP161, RWDD4, RTBDN, AQP7P1, PDCD10, CFAP77, RAB6D, TPRG1, FAM216B, MCRIP2, CATSPER3, LOC100129935, SCN1A, POLR2K, PVRIG, ZNF273, TAS2R50, FSTL3, KCNQ1DN, EEF1E1, TRUB1, KIR2DS4, SYNE4, OR7G2,
CCL24, CFL2, MT1G, PRP4K, DCUN1D4, SI, ZBTB21, CAND1, ERVV-1, ALDH3B1, USP45, GCLM, CFAP52, PATE3, MROH3P, PLCXD2, GJD4, PAPPA, ORM2, TMEM263, KRTAP5-11, CERKL, NDUFS1, CA8, IRAK4,
SLFN12L, TMEM141, EOLA1-DT, PLXDC1, COMMD5, LRRC74B, CCDC39, CYP2U1, CFAP53, SLC29A2, MLXIPL, NDST4, CEP43, ABHD13, AGMO, SLC30A2, ARSH, GPATCH2, METTL8, ABITRAM, CTLA4, ABCA5, GASK1A, CCR10, OR2G6,
NDUFAF8, CCNP, SPMAP2, LRRC26, LACTBL1, KRTAP10-7, CABP7, SMTNL1, NUDT8, IRX2-DT, OR4X1, DLG1, ANKRD20A5P, PSMB10, ELAVL2, DZIP3, LINGO3, WFDC3, SLC34A3, RAD21, ZZZ3, NANOS2, FITM1, REG1A, CD1C,
GABRP, TUBB1, SCCPDH, NBN, OR10H3, CLXN, CHAD, WFDC5, SNHG10, SLC36A4, TMA7, SPCS3, KLHL29, HPR, CNGB1, RERG, ARL5A, FAM174A, ABCB11, C2CD5, GALNTL5, HS6ST2, KRTAP3-1, TAFA5, TLX3,
ATG5, BHLHE41, MORN2, FAM186B, GAL3ST1, PCDH15, CXCL3, TYSND1, ZBBX, NMI, PNKD, CFAP126, CWC22, APOA5, ACSBG2, NYAP2, NF1, AGPS, SETD9, CCDC17, SLC5A1, PTPN7, CCDC30, MT1X, LRRIQ1,
TMEM138, DNAL1, PLD5, GASK1B, BRS3, KRT85, ODAD2, FIBIN, NANOS1, OR5K3, NHS, PPP4R4, TTR, ZNG1A, MFSD11, ACKR5, HOXD11, RHO, TCEAL8, TBC1D27P, TSGA10, SLC67A1-AS, GIN1, FAR1, NAP1L3,
PAX5, C2CD4A, NKX2-2, NAP1L2, SLC6A9, COL21A1, SBSPON, ERGIC2, OR7A17, LOC642943, SELENOK, GJA8, KCNH6, GDF2, PF4V1, ATP23, CLDN22, UPK3B, LAX1, DES, PARD6B, PPP2CB, REG3A, NRTN, TWF1,
UBR3, TGIF2LY, CDRT15P3, ENPP1, KLK14, SGMS1, FAM219A, ADA2, MUC2, STOML3, LINC00608, ZDBF2, USP17L25, LRP2BP, FLJ37201, NUP62CL, CFAP276, FAM138F, GPR45, CGRRF1, FAM169A, PLCXD3, AASDH, PRSS42P, FTMT,
LOC650157, TAAR5, DNAJC10, TXNDC9, SLC3A1, OR2A4, LOC390760, LOC440934, SLC7A11, MOG, OXR1, OR11A1, SLC25A5-AS1, C16orf82, CUBN, HTR2C, LRTOMT, LOC646548, KCNRG, ATAD1, CANX, FAM178B, PNMA5, PPIP5K2, PPARG,
GPX1, AP1G2, FOXB2, MARCO, RPS6KA1, TAF1B, ADRB3, SLC7A10, ANAPC4, MAPK6, ZNF229, CLDN4, SPAG16, TSPAN12, CBX7, OR13H1, TMEM245, HINT3, KGD4, SIM1, KIR3DL1, MGST3, KLRC3, MSH3, ERAS,
TCHH, DCST1, OMA1, CPD, CUL2, ZNF24, CACNA2D1, UBL3, CIBAR1P2, SPINK1, FOXD4, NKX2-5, ADAMTS19, GDF5, SARNP, LTA, RUNX3, RNF187, XYLB, DACT2, PMPCB, IMPG1, HSD17B2, ZNF157, ANO6,
GAFA1, MIER2, ADRA1A, NHLRC4, CYB5R3, DPY30, MRGPRE, SPINK7, CMC1, PMP2, TMEM59, PF4, CHRNA6, CLEC4E, SACK1B, OR51B5, DDIT4L, AQP5, ERLN, LZTFL1, IGDCC4, PPP3R1, OVOS1P, ZDHHC21, CT55,
TRH, ZDHHC17, CPA3, SYTL2, PRF1, DCTN6, FCN1, WDR87, RHOD, RIC8B, RFX4, EIF4ENIF1, LOC100288798, UGT2B7, AHI1, CSPG4, CT45A6, SLC44A1, EMX2OS, GPR176, ADAMTS13, ODF4, LOC399815, RUNDC3B, MRPL42,
TBC1D15, NOS1, LRRC71, TMEM117, BBIP1, ZCCHC10, KSR2, FLJ13744, RND2, RPS27L, PDCL3P4, C5orf58
